Organism: Sus scrofa
Source: Gene Ontology annotations
Aspect: molecular function
Evidence codes: IEA electronic annotation

Genes annotated directly (2):
- ALDH3A2: enables, IEA
- ALDH9A1: enables, IEA

GO term: medium-chain fatty aldehyde dehydrogenase (NAD+) activity
Catalysis of the reaction: a medium-chain fatty aldehyde + H2O + NAD+ = a medium chain fatty acid + 2 H+ + NADH.
Identifier: GO:0052814
Synonyms: medium-chain-aldehyde dehydrogenase activity
Parent terms: is a fatty aldehyde dehydrogenase (NAD+) activity
